Organism: Homo sapiens
Source: Probes & Drugs

Targets (8):
- BLA(TEM-2): cellular pActivity 5.12
- DNAB: biochemical pActivity 4.95
- MITF (melanocyte inducing transcription factor): cellular pActivity 5.09
- PAX8 (paired box 8): cellular pActivity 5.01
- RAD51 (RAD51 recombinase): biochemical pActivity 5.03
- RORC (RAR related orphan receptor C): biochemical pActivity 6.05
- TGR: biochemical pActivity 5.3
- UBE2N (ubiquitin conjugating enzyme E2 N): biochemical pActivity 4.96

Compound: PD229469
